Organism: Caenorhabditis elegans
Source: WormEnrichr library Coexpression Predicted GO Biological Process 2018
Set type: genes predicted for the term from their co-expression with genes already linked to it

Genes (194):
aat-5, abt-2, abts-3, ace-2, acy-1, acy-3, adt-2, aex-3, alp-1, atgp-1, avr-14, avr-15, bar-1, bug-1, C01C4.3, camt-1, catp-1, catp-7, cca-1, ccb-1, ccch-1, cccp-1, cdk-14, ceh-18, che-3,
ckr-2, clip-1, cpna-1, cpna-5, cpz-2, csq-1, ctsa-2, deb-1, dgk-1, dhhc-2, dig-1, dlk-1, dop-5, dyc-1, egl-10, egl-15, egl-19, egl-2, egl-8, emb-9, eps-8, exc-5, F21D12.3, F35H10.10, F54D1.6,
faah-1, fbl-1, feh-1, fkh-9, frm-1, frm-3, fut-8, gap-1, gar-2, gar-3, gbb-1, gcy-12, gcy-28, gon-1, got-1.2, gpa-7, gpcp-1, gtl-1, haf-9, hda-4, hif-1, him-4, hlh-11, ipp-5, ist-1,
itr-1, jnk-1, jph-1, kcc-2, kin-1, kin-2, kin-29, kin-36, klu-1, lat-2, let-756, let-805, lgc-39, lgc-50, lin-14, lin-18, lin-2, madf-9, mans-2, marc-5, mca-2, mca-3, mec-1, mef-2, mgl-2,
mlc-1, mlk-1, mrp-1, mrp-2, mup-2, myo-1, myo-3, nac-3, nca-2, ncr-1, nep-2, nhl-1, nkb-3, nlg-1, pat-12, pat-2, pde-1, pde-4, pde-6, pdfr-1, pept-3, pgp-10, plc-1, prdh-1, ptl-1,
pxl-1, qui-1, R07E3.1, ras-1, rbf-1, rig-6, rpm-1, saeg-1, sem-4, slo-1, slo-2, sma-10, sma-9, smp-2, snf-11, snf-3, snt-1, soc-2, svh-2, tag-180, tat-2, tax-6, tmc-1, tni-4, tnt-4,
tom-1, tpa-1, trak-1, trk-1, trp-1, twk-7, twk-8, unc-10, unc-103, unc-104, unc-105, unc-13, unc-14, unc-15, unc-16, unc-18, unc-2, unc-22, unc-31, unc-36, unc-41, unc-43, unc-44, unc-49, unc-52,
unc-53, unc-58, unc-64, unc-68, unc-7, unc-73, unc-77, unc-79, unc-80, unc-82, unc-89, unc-9, unc-96, vab-10, vha-20, vha-5, Y70G10A.3, ZC190.4, zfh-2

Set: regulation of striated muscle contraction (GO:0006942)
